# LSAMP

Organism: Homo sapiens
Source: miEAA, NPInter mature

microRNAs (28):
hsa-miR-212-3p hsa-miR-211-5p hsa-miR-219a-1-3p hsa-miR-139-3p hsa-miR-144-3p hsa-miR-382-3p hsa-miR-630 hsa-miR-655-3p hsa-miR-4282 hsa-miR-26a-1-3p hsa-miR-6766-3p hsa-miR-205-3p hsa-miR-370-3p hsa-miR-183-3p hsa-miR-590-3p hsa-miR-369-3p hsa-miR-342-3p hsa-miR-513a-3p hsa-miR-26a-2-3p hsa-miR-19b-1-5p hsa-miR-204-5p hsa-miR-374c-5p hsa-miR-4782-3p hsa-miR-377-3p hsa-miR-374a-3p
hsa-miR-19a-3p hsa-miR-542-3p hsa-miR-374b-3p
